Organism: Homo sapiens
Source: miEAA, miRPathDB GO Biological process mature

microRNAs (56):
- hsa-let-7a-5p
- hsa-let-7b-5p
- hsa-miR-100-5p
- hsa-miR-107
- hsa-miR-1180-3p
- hsa-miR-125a-5p
- hsa-miR-125b-5p
- hsa-miR-149-5p
- hsa-miR-155-5p
- hsa-miR-16-5p
- hsa-miR-17-3p
- hsa-miR-17-5p
- hsa-miR-182-5p
- hsa-miR-186-5p
- hsa-miR-18a-3p
- hsa-miR-193b-3p
- hsa-miR-196b-5p
- hsa-miR-218-5p
- hsa-miR-221-3p
- hsa-miR-222-3p
- hsa-miR-25-3p
- hsa-miR-26a-5p
- hsa-miR-27a-3p
- hsa-miR-29a-3p
- hsa-miR-30a-5p
- hsa-miR-30c-5p
- hsa-miR-31-5p
- hsa-miR-320c
- hsa-miR-324-3p
- hsa-miR-324-5p
- hsa-miR-331-3p
- hsa-miR-3678-5p
- hsa-miR-378a-3p
- hsa-miR-421
- hsa-miR-423-3p
- hsa-miR-4464
- hsa-miR-451a
- hsa-miR-4748
- hsa-miR-484
- hsa-miR-505-5p
- hsa-miR-518a-3p
- hsa-miR-518b
- hsa-miR-518c-3p
- hsa-miR-518d-3p
- hsa-miR-615-3p
- hsa-miR-625-3p
- hsa-miR-652-3p
- hsa-miR-6716-3p
- hsa-miR-6782-3p
- hsa-miR-7159-5p
- hsa-miR-744-5p
- hsa-miR-877-3p
- hsa-miR-877-5p
- hsa-miR-92a-3p
- hsa-miR-92b-3p
- hsa-miR-99a-5p

microRNA set: peptide metabolic process
